Set: smooth endoplasmic reticulum membrane
Species: Homo sapiens
Database: Harmonizome dataset COMPARTMENTS Text-mining Protein Localization Evidence Scores
Description: The lipid bilayer surrounding the smooth endoplasmic reticulum. (Gene Ontology, GO_0030868)
Set type: cellular component
Association: protein-cellular component associations from automated text-mining of biomedical literature
Measurement: association by text-mining

Genes (40):
HSD3B1, CYP21A2, CYP11B2, STX17, PURB, UBE2G1, SEC23B, TPP2, ALDH3A2, UBE2G2, DPAGT1, EPHX1, PYGB, PYGL, PYGM, HM13, SEC13, GSS, TRDN, HBD, CSH1, JAG2, MX1, CSH2, CALR,
PLA2G2A, PGRMC1, SREBF2, MTTP, AQP1, HSPA5, DECR1, HBB, GCG, CANX, CA4, ANPEP, EEF2, NPM1, NUCLEOLIN
